# GRK2 (G protein-coupled receptor kinase 2)

Organism: Homo sapiens
Source: KEA3, GTEx.coexp library
Content: genes co-expressed with the kinase across GTEx samples

Co-expressed genes (299):
ABI3, ABTB1, ACAP1, ADAM8, ADGRE2, AIF1, AIM2, AKNA, ALOX5, ANKRD13D, ANXA2R, AOAH, APBB1IP, APOBEC3D, APOBR, ARAP1, ARHGAP25, ARHGAP27, ARHGAP30, ARHGAP4, ARHGAP45, ARHGAP9, ARHGDIB, ARHGEF1, ARPC1B,
ARRB2, ATG16L2, ATP2A3, BIN2, BTK, BTN3A1, BTN3A2, C16orf54, CALHM6, CARD11, CARD16, CARD8, CARD8-AS1, CARD9, CASP1, CASP10, CASP8, CCDC88B, CCND3, CCR2, CCR5, CD180, CD1C, CD1D, CD2,
CD244, CD27, CD300A, CD300LF, CD33, CD37, CD3D, CD3G, CD52, CD53, CD6, CD79B, CD84, CD8A, CDC42SE1, CEACAM21, CERKL, CFP, CLEC7A, CNPY3, CNR2, CORO1A, CORO7, COTL1, CR1,
CRLF3, CSK, CTSS, CXCR5, CYBA, CYBB, CYBC1, CYRIB, CYTH1, CYTH4, DBNL, DCP2, DEF6, DENND1C, DENND2D, DENND4B, DOCK2, DOCK8, DOK2, DOK3, DPEP2, EFHD2, EVI2B, FAM13A-AS1, FCMR,
FCRL1, FERMT3, FES, FGD2, FGD3, FGR, FKBP15, FLI1, FMNL1, GAPT, GIMAP2, GMFG, GMIP, GPR132, GPR171, GPR65, GPSM3, GRAP, GRAP2, GRK6, GVINP1, HCK, HCLS1, HCP5, HLA-A,
HLA-B, HLA-C, HLA-DOB, HLA-F, HSH2D, ICAM3, IGFLR1, IKZF1, IL10RA, IL12RB1, IL16, IL24, IL27RA, IL2RG, INPP5D, ISG20, ITGAL, ITGAX, ITGB2, ITGB2-AS1, JAK3, JAML, KLHL6, LAPTM5, LAT2,
LCK, LCP2, LILRA1, LILRA4, LILRB1, LILRB2, LIMD2, LINC00426, LINC00528, LINC00861, LINC00926, LINC01410, LINC02422, LPAR2, LRRC25, LSP1, LST1, LTB, LY86, LYN, MAP4K1, MAP4K2, MCTP2, MFNG, MICAL1,
MOB3A, MPEG1, MSL3, MXD3, MYD88, MYO1F, NAPSB, NBEAL2, NCF1, NCF1B, NCF1C, NCF2, NCF4, NCKAP1L, NDOR1, NDST2, NIBAN3, NLRC3, NLRC5, PARVG, PATL2, PCED1B-AS1, PDE6G, PIK3CD, PIK3CG,
PIK3R5, PLCB2, POU2F2, PRAM1, PSD4, PSMB10, PSMB8-AS1, PSMB9, PSTPIP1, PSTPIP2, PTK2B, PTPN18, PTPN6, PTPRC, PTPRCAP, PYCARD, RAB24, RAC2, RASAL3, RASGRP2, RASGRP4, RGS19, RHBDF2, RHOH, RIN3,
RINL, RIPOR2, RNASET2, RNF149, RNF166, RNF44, RPS6KA1, RUBCNL, S100Z, S1PR4, SAP25, SASH3, SCML4, SELPLG, SEMA4A, SH3BP1, SH3BP2, SHKBP1, SIGLEC10, SIGLEC14, SIGLEC7, SIPA1, SIRPG, SIT1, SLAMF6,
SLC12A9, SMAP2, SNX20, SOWAHD, SP110, SP140, ST8SIA4, STK10, STK17B, STK4, STX10, SYK, TAGAP, TAPBP, TASL, TBC1D10C, TBXAS1, TCIRG1, TEPSIN, THEMIS2, TIGIT, TIPE2, TLR6, TLR9, TMC6,
TMC8, TMEM156, TNFSF8, TOR2A, TRAF3IP3, TRAPPC14, TXK, TYK2, TYROBP, UBASH3A, UCP2, UNC119, UNC13D, UNC93B1, USF1, VAV1, WAS, YPEL3, ZBP1, ZC3H12D, ZDHHC18, ZNF101, ZNF276, ZNF831
